# somatic cell of ovariole

Organism: Drosophila melanogaster
Source: FlyBase phenotype annotations (phenotypic class, or the anatomical structure affected)
Further genes annotated only to more specific terms: 390

Somatic cell that is part of the ovariole. This does not include the ovarian sheath.

Genes whose perturbation gives this phenotype (2):
- Cdk7 (Cyclin-dependent kinase 7): Cdk7<ts> (temperature conditional)
- hh (hedgehog): hh<hs.PI> PMID:8898240; hh<hs.PI> (temperature conditional) PMID:8620839

Identifier: FBbt:00006030
Parent terms: is a female-specific anatomical entity; is a somatic cell; part of ovariole
Child terms with annotated genes: germarium cap cell (11); follicle stem cell (24); follicle cell (373); escort cell (5)
